Organism: Mus musculus
Source: DIANA-TarBase v9

Targets supported by HITS-CLIP (2049):
Acsl1, Mapkap1, Crebbp, Gsk3b, Sp3, Ddx3x, Tram1, Tnks2, Ap3d1, Mims1, Ark2n, Tent4b, Vtn, Chmp4b, Or5v1b, Afdn, Cyp2j5, Ubr5, Inpp5d, Pkia, Tanc2, Nab2, Mapk8, Csnk1g1, Polr3k,
Pknox1, Fgfr1, Mphosph8, Musk, Tstd1, Tmem9b, Srp72, Vrk2, Coa5, Usp38, Slc38a3, Crlf3, Shpk, Hint2, Mcur1, Oga, Fam168b, Plaa, Arid1a, Tubgcp3, Akap1, Steap2, Lmbrd1, Slc6a9, Chmp2b,
Ogdh, Pus1, Iffo1, Stx6, Mia2, Eif4g3, Ubald1, Kdelr1, Tmem87b, Mkln1, Rnf11, Xpo4, Cdk14, Uroc1, Myo9b, Mfsd1, Epha1, Large1, Chd1, Pnisr, Etnk2, Dhrs3, Kdm7a, Cyp2c29, Kdm5b,
Srsf1, Pdzd8, Gxylt2, Coq9, Atf7, Atosa, Tiparp, Fam53b, Numb, Slc10a3, Iqgap1, Arl15, Rb1cc1, Ppp1r2, Cbl, Amotl1, Ptcd2, Hnrnpm, Wee1, Arg1, Lypla1, Rin2, Ube2h, Gpd2, Szt2,
Ctr9, Senp6, Cerk, Sec16b, Galc, Arhgap29, Ddx5, Eml4, Taok1, Crat, Tmbim4, Orc3, Ncoa3, Syde1, Jmjd1c, Gcnt4, Spsb1, Adgrg1, Tomm70a, Cldn4, Vps13b, Klf3, Usp37, Slc2a2, 6030458C11Rik,
Bltp2, Nin, Kctd1, Rbpj, Cxcr4, Top1, Dll1, Arhgap32, Tbx15, Tnnt2, Inpp4b, Rnf111, Mknk1, Dcun1d5, Kmt2c, Tnfaip3, Erbin, Tbc1d5, Ergic1, Atp6v1c1, Slc23a2, Plekhh1, Abhd17b, Cps1, Gmppa,
Tep1, Pcdhgc3, Kmt2b, Kdm4a, Scml4, Fn1, Gm7072, Golga4, Dsel, Glis2, Atg13, Pias1, Wapl, Spred1, Foxf2, Megf10, Etf1, Aff4, Fam20b, Lpin2, Sec24a, 5730480H06Rik, Asxl2, Pmpcb, Bkgd,
Tnnt1, Etfb, Iqgap2, Oxct1, Ptprg, Nup153, Runx1, Zfyve21, Tcf4, Ago3, Igbp1, Ogt, Eif3l, Lrrk1, Hmgcs1, Trim44, Klhl15, Cdc37, Nek9, Ncdn, Rb1, Skic2, Bfar, Plcb1, Ipo8,
Nectin2, Sars1, Mef2a, Cdkn2aip, Klf7, Nfat5, Pgm1, Trim27, Lcorl, Cables2, Derl2, Sdc4, Usp47, Hal, Rbm39, Exd2, Nsmce2, Adsl, Klhl24, Arf1, Cpsf3, Sytl5, Hprt1, Tcirg1, Adrb2,
Spock2, Fnbp4, Dll4, Six4, Prox1, Akr1c6, Msl2, Rnf2, Dysf, Sumf1, Abhd3, Glcci1, Sec24c, Dpyd, Septin6, Sidt2, Atp1b3, Zbed6, Slc33a2, Slc9a9, Fkbp4, Tmeff1, H2bc18, Ahcyl1, Cyb5r4,
Rtn4, Fkbp1b, Ets1, Hcfc2, Eif3a, Aacs, Fam89b, Dlst, Copg1, Lats1, Snx13, Lrig2, Dyrk1a, Htt, Slc25a3, Tob2, Mbtd1, Tlcd3a, Inpp4a, Rcc2, Nudt7, Ddx49, Rab3gap2, BC005537, Lyst,
Xiap, Vps13d, Armc8, Polr3b, Snd1, Fermt3, Cux1, Retreg1, Zbtb37, Arf4, Brd7, Pdk1, Pcm1, Tgfbr3, Akap13, Ppme1, Marchf7, Fhip1a, Ppp1r15b, Kmt2a, Sharpin, Pkd1, Usp7, Mycbp2, Abcc1,
Smad1, Numa1, Dlc1, Trp53inp1, Rimoc1, Lrp10, Pdgfrb, Pstpip2, Arsa, Map1lc3b, Tbc1d31, Ccn2, Zfhx3, Naa40, Rack1, Rars2, Chchd4, Mdc1, Cyp39a1, Fubp1, Cfp, Hibch, Eprs1, Tgs1, Sympk,
Apc, Furin, Dram2, Atp9b, Gnas, Spry4, Cluh, Klhl42, Arid4a, Skic3, Abcb6, Sirt4, Gtf3c1, Sap30, Tnrc18, Qki, Tfr2, Vcam1, Csnk1d, Snx30, Foxj3, Cpeb3, Cpne3, Shc1, Ak2,
Entpd6, Iffo2, Rbm15, Axl, Psmd11, Dnaaf9, Cpd, Kpna1, Nsun2, Rpl22, Tbl1x, Cyp2c70, Ern1, Abi1, Fbxl16, Elavl1, Zfand4, Zer1, Anapc11, Dcp2, Lox, AI467606, Clasp2, Taf9, Birc6,
Tns3, Zfp110, Hnrnpd, Met, Baz1b, Ercc6, Dmxl1, Crls1, Ilk, Ehmt1, Nbeal1, Pzp2, Lhfpl2, Trim68, Nceh1, Larp4, Cyrib, Ankib1, Fem1c, Arid2, Runx2, Snx2, Med13, Exosc3, Itpripl2,
Sesn3, Dcp1a, Lrch3, Pde3b, Memo1, Cnot2, Apip, Rap1gds1, Dstyk, Itgb2, Cd2ap, Yes1, Pdp1, Hnrnph3, Eya1, Ago1, Prpf31, Wsb2, Wdr37, Adam12, Unc5b, Atrx, Tspan4, Pcx, Srrm2,
Stk35, Trim25, Tpm1, Arpc2, Rubcn, Aftph, Tpp2, AU040320, Pcdhga12, Ubr1, Rap2c, Tm2d3, Setd2, Tpp1, Pik3r1, Abcb11, Cep85l, Gpcpd1, Ireb2, Hgsnat, Gm527, Exoc4, Bbc3, Ugt2b5, Sod2,
Snrpa1, Fstl1, Psmc3, Tcaf1, Acvr1, Kdm6a, Pura, Trib1, Msn, Ptprk, Unkl, Ankfy1, Cep85, Zfp426, Gnaq, Afg2a, Fam193b, Rbpms, Ifit2, Sipa1, Mtcl1, Lrrc8a, Smim7, Susd6, Prkci,
Kdm4b, Flna, Mier2, Arhgef7, Rnf213, Rbm26, Nhs, Rabggta, Rars1, Rbsn, Ormdl2, Man2a1, Rab43, Sgpl1, Zswim8, Trim8, Ube2d3, Vkorc1l1, Ciz1, Ttc3, Bdnf, Akr1a1, Sacs, Snx5, Elk4,
Inafm2, Creb5, Ppp3ca, Mmp15, Cttnbp2nl, Anapc5, Lgals3bp, Zbtb16, Nedd1, Vps54, Csde1, Akap10, B4galt5, Huwe1, Dus3l, Setd7, Lbr, Mxd4, Map3k9, Wdr55, Wdr47, Arhgap11a, Sar1a, Slc39a10, Esyt2,
Lipg, Nusap1, Fntb, Psmd13, Ehbp1l1, Med13l, Fbxo8, Camsap2, Slc30a6, Fam13c, Tbc1d15, Pxylp1, Ltbr, Hsp90b1, Lama5, Rbm18, Nsd2, Uhmk1, Ro60, Vps13c, Xrn2, Mfap3l, Fam117b, Il6st, Copb1,
Ubxn7, Slc30a1, Daam1, Kidins220, Cdk17, Usp15, Kpna6, Psmd3, Hif1an, Scn5a, Bace1, Fbxw2, Sfxn3, Leng8, Ssb, F2r, Map4k4, Sh3pxd2a, Htr1b, Atxn7l1, Wars2, Lamp2, Psmd4, Atf2, Foxo4,
Cog6, Plekhm1, Atp8b1, Slc20a1, Bicc1, Rrm2, Gde1, Rabep1, Trim23, Hs6st1, Myog, Sema4g, Omd, Acvr2a, Osbpl1a, Pdcd2l, Tlk2, Heatr1, Nadk2, Cnot12, Sema6a, Klf6, Ell, Cops7b, Sec23b,
Ankrd44, Dnajc10, Tnrc6a, Mafb, Pdxk, Edc3, Ldlrad4, Samtor, Rassf5, Cdk19, Creg1, Serpinc1, Cpeb4, Npnt, Setd1a, Cnn3, Rnf128, Znfx1, Virma, Chd8, Herc2, Flcn, Mcm3ap, Errfi1, Cyp51,
Ankrd10, Ppp1r15a, Agt, Phc3, Dclre1c, Rigi, Cyp27a1, Tmem127, Osmr, Zbtb34, Fam171a1, Ripk2, Pfkfb1, Slc19a2, BC004004, Sesn1, Bclaf1, Pals1, Ero1a, Btbd7, Piezo2, Dnajb1, Smc4, Tsg101, Dop1b,
Gramd1b, Lmnb1, Efcab14, Phkb, Cebpzos, Cript, Ppp5c, Baz1a, Scaf11, Ca9, Vps41, Itpr3, Anpep, Pnpla6, Hivep2, Desi2, Tbpl1, Rnf216, Wrnip1, Adk, Prkd3, Pdia3, Evi5, Spryd7, Nfic,
Ncbp1, Tns2, Tnc, Ctsz, Pirb, Papola, Ccn4, Sik2, Ipo5, Ryr1, Anapc1, Med12, Prkaa1, Tbc1d23, Tgfbr2, Slirp, Zfp644, Hnrnpk, Cep295, Stam2, Mmut, Tnrc6c, Ankrd40, Cdc123, Kdm4c,
Gcnt2, Cep55, Ier3ip1, Mef2c, Ankrd17, 4921524J17Rik, Smcr8, Ldlr, Synj1, Mief1, Mogs, Pigk, Plk3, Med24, Ints6, Nptn, Rfx7, Tex261, Lrp1, Snx27, Tmem120a, Lpgat1, Slf2, Prune2, Stbd1,
Myh10, Fndc1, Nras, Frmd4a, Atl3, Ints13, S100a10, Cd302, Capza1, Kansl1, 2900026A02Rik, Abraxas2, Atxn2, Hyou1, Daxx, Plec, Cap1, Hspg2, Tm6sf2, Zc3h4, Cdk8, Gnao1, Kif13b, Heca, Vps35,
Gga2, Camsap3, Tnrc6b, Pttg1ip, Dot1l, Son, Aox3, Rif1, Chsy1, Tpr, Nsd3, Arpc1a, Rnf19a, Atp11a, Fndc3a, Mtcl2, Bcl6, Eogt, Sar1b, Abat, Nkiras1, Sat1, Mmgt1, Matr3, Ptar1,
Nisch, Pcsk6, Zfhx4, Tia1, Itgb5, Nav1, Ccdc50, Wwc2, Ccne2, Adgrl2, Rdx, Tes, Mbnl1, Arid5b, Nfam1, Ubr2, Net1, Acsl4, Nmt1, Lonrf1, Invs, Keg1, Cdc42bpa, Slc27a2, Ypel5,
Akirin2, Ntn4, Pink1, Wac, Psmd1, Cpe, Ifrd2, Vav2, Ascc3, Yipf3, Eif4b, Ubr4, Socs6, Rttn, Rgs1, Zbed3, Tbc1d9, Klf9, Itgav, Stx18, Rps5, Mdh2, Dlg5, Aco1, Klhdc4,
Rsrc2, Sh3rf1, Mast2, Znrf1, Rnf7, Ift46, Prpf8, Dock4, Smurf2, Aldh3a2, Clec12a, Mxi1, Dctn6, Gatb, Usp24, Cep170, Mrps18a, Hhex, Hectd4, Ranbp2, Dmrta2, Scamp2, Gosr1, Iars1, Dcaf15,
Naa38, Arhgap5, Aqp9, Mtmr12, Masp2, Il1r1, E2f6, Dst, Pygm, Cnot11, Olfm1, Ctbp1, Gna11, Ddx31, Echs1, Dusp7, Zbed4, Sbno2, Eif2d, Pck1, Bap1, Cebpd, Zwilch, Kmt5b, Msi2,
Erc1, Golph3, Farsa, Fem1b, Coro1b, Marchf6, Slc38a9, Epb41l5, Cpox, Bbx, Ppp2r1a, Zfc3h1, Far1, Antxr2, Ttn, Ostc, G3bp2, Slc30a4, Fmod, Deptor, Ccdc186, Marchf8, Thrap3, Ebag9, Ankrd11,
Sesn2, Lrrc17, Ugdh, 2510009E07Rik, Eya3, Necap2, Atp11b, Rap2a, Tbx3, Clptm1, G6pdx, Zfp800, Mprip, Ipo7, Cert1, Nf1, Per1, Tmem245, Zyg11a, Ldha, Psd3, Laptm4b, Fbxw8, Mex3b, Tacc2,
Nsd1, Commd10, Mdfic, Piezo1, Tmem106b, Hnrnpr, Dusp11, Vamp4, Sash1, Sema4b, Ehd2, Odr4, Ctnna1, C5ar2, Ap3b1, Man1a2, Zbtb4, Cdk6, Fryl, Dmpk, Dock7, Nup214, Sgms2, F11, Srebf2,
Tbc1d1, Fgfrl1, Usp49, Eif4g1, Tmem165, Ubl3, Dop1a, App, Clta, Gpt, Mib1, Anapc2, Eno3, Mfsd2a, Rasal2, Ythdf2, Pcnx1, Rnf103, Stk4, Kat5, Ncoa2, Adam10, Acox2, Efr3b, Alpk3,
Rapgef2, Jagn1, Zfp467, Vcf1, Frk, Zfp827, Dclk1, Zfp281, Coro6, Parvb, Mosmo, Nrp2, Otc, Aph1a, Fam43a, Tle4, Dcaf11, Cand1, Ptp4a2, Map2k4, Dennd5a, Nrdc, B3galt1, Asxl1, Trappc11,
Lpcat3, Wdr1, Lamc1, Tmbim6, Tubgcp5, Arrb1, Taf15, Jcad, Smad2, Txlna, Camk2d, Zmpste24, Slc71a2, Rfx5, Heg1, Phf20, Col18a1, Ubp1, Spen, Tmem168, Sfpq, Cpsf1, Fam8a1, Bahd1, Hectd2,
Ifnar2, Cyp2e1, Cited2, Gns, Mpdu1, Ggnbp2, Atad2, Ubiad1, Rbbp7, Elk3, Larp4b, Ezh1, Nav2, Mtfr1l, Tasor2, Rnf217, Ndfip1, Erbb2, Rnf13, Eif2a, Coro1a, Tgfb2, Rspry1, Emc1, Timm22,
Zfp148, Nrf1, Mtf2, Lpl, Ubap2l, Gatad2b, Cmc1, Stil, Nfya, Trim33, Ttc28, Fmnl3, Glyctk, Sh3glb1, Ndufs1, Plekhg5, Smarcd2, Fancb, Hspa4l, Sp2, Mpeg1, Pafah1b1, Rpl4, Stk10, Atg101,
Hspa1b, Fbxo33, Cdc42se2, Ppp1r9b, Zbtb10, Thbs2, Unc45b, Bcl7a, Rnf139, Usp34, Exoc5, Calr, Osgin2, Fgb, Slc25a4, Plod2, Mon2, Osbpl11, Bzw1, Kat6b, Vasn, Scd2, Fktn, Herc3, Alkbh5,
Smim15, Ralgapa1, Mfn1, Utp15, Jade2, Ndst1, E2f3, Lnpep, Parp11, Fat1, Dnajb9, Adam19, Pdcd6ip, Pds5a, Lmln, Mtmr4, Tef, Capza2, Otud7b, Lpp, Slc35a4, Txndc15, Mtdh, Calm1, Sec31a,
Uba6, Bdp1, Tirap, Brinp3, Erlin1, Cyld, Arf3, Mup3, Jdp2, Sf3b1, Chic2, Zfp236, Ap3s2, Stxbp5, Cct3, Mindy2, Lrrfip1, Xpo5, Dock1, Ncam1, Atp6ap2, Lifr, Col4a1, Ccar1, Klc2,
Map3k5, Plekha5, Sp1, Nt5dc2, Pfkm, Ankhd1, Fgd6, Slc35f5, Klc1, Ski, Elf4, Baz2b, Maml2, Ebf1, Zbtb44, Eloc, Dag1, Lonrf3, Dapk3, Iqsec1, Ndufv1, Yipf6, Acaa2, Ppp6r3, Med14,
Klhl9, Vezf1, Stx7, Actn4, Rab44, Kmt2e, Zup1, Dnm2, Ppp1r16a, Mgst1, Akr7a5, Vcpip1, Naa12, Bnip2, Samd9l, Mastl, Pdha1, Lrrc47, Galk1, Pacs2, Mkrn1, Man1c1, Cnot1, Sestd1, Aak1,
Ube2d1, Ndrg2, Lars1, Mtss1, B230219D22Rik, Sec22b, Nipa2, Strn3, Stk38l, Ap1b1, Patl1, Cltc, Cpt2, Mycl, Cbll1, Macf1, Abcc2, Upf2, Erp44, Asap1, Mob1a, Tlnrd1, Phc2, Slc10a5, Map1s,
Add1, Ppp1cc, Ugt2b35, Nptx1, Wasl, Gon4l, Smarcc1, Nup62, Gpatch2, Zkscan1, Flot2, Klf13, Top2a, Aopep, Mmp19, Dnajc3, Cpt1a, Syap1, Mat2b, Ptpn4, Hnrnpul2, Mat2a, Prkab1, Naa15, Abce1,
Cyp2c68, Vamp3, Pde4dip, Dido1, Zzz3, Tbx18, Kif5b, Ahnak, Ubap2, Hspa9, Cops5, Peak1, Picalm, Jarid2, Zmat3, Gstz1, Sgcb, AI837181, Ctnnd1, Socs2, Zc3h7a, Rapgef1, Slc12a2, Slc12a9, Etnk1,
Asph, Ckap5, Atxn1, Hcfc1, Ccdc71, Gpam, Arcn1, Cnot6, Nfkbia, Gstm6, L3mbtl3, Rsu1, Top2b, Chuk, Atp2a2, Nagk, Ncaph2, Epg5, Ryk, Yif1b, Fosl2, Dazap2, Ugt2b34, Igsf5, Gpihbp1,
Ssh2, Tob1, Fyco1, Nckap1, Hif1a, Jam2, Atp6v1h, Adipor2, Dnaaf5, Acod1, Twnk, Ubn1, Qser1, Baat, Brwd1, Spata6, Zeb2, Zdhhc1, Cep192, Egfr, Mier3, Prdm2, BC005561, Usp8, Slc25a1,
Cyb5b, Lss, Ces1f, Chac1, Pank4, Rab10, Ercc2, Atp6v0a2, Edem3, C1galt1, 9930111J21Rik2, Sugt1, Glud1, Rngtt, Gtf3c4, Gcn1, Bmp2k, Gyg1, Dcaf8, Spart, Skp1, Dagla, Ppp2r3a, Map3k2, Ppl,
A1cf, Hars2, Rtn3, Stim2, Atg5, Scmh1, Amn1, Taok2, Pvr, Rnf150, Pde4b, Uox, Bcl7b, Zfp472, Rptor, Fam114a1, Rab34, Cnot4, Ccnd2, Slc35b4, Wdfy4, Stom, Cspp1, Mbnl2, Hnrnpul1,
Sgcg, Stag1, Ccdc80, Ikzf2, Wrn, Ctnnbl1, Ptpn1, Nampt, Eppk1, Tmed4, Sgpp1, Stam, Rnf157, Arl8b, Tbcel, Pex11a, Lrrc58, Zdhhc3, Epc2, Nemf, Tln2, Gca, Commd3, Prnp, Pcca,
Usf3, Trp53rkb, Galnt7, Trappc1, Eif4h, Plpp1, Ankrd52, Gpr146, Kpnb1, Tbl1xr1, Srsf11, Mex3c, Tead1, Ss18, Ppp1r12a, Ranbp9, Smarcc2, Cxcl14, Myo9a, Hspa4, Prr14l, Pigx, Kremen1, Xdh, Brd10,
Klhdc10, Aldh1a1, Gnb1, Celf1, Pcgf3, Fgl2, Sptbn1, Rtca, Rab2b, Ywhae, Abhd13, Rpf2, Adgre1, Trip12, Nlk, Clock, Scd1, Slc25a36, Cldn12, Ep300, Mfn2, Diaph1, Usp48, Zfp24, Pemt,
Gse1, Appl1, Nrep, Senp3, Mest, Atxn2l, Thoc2, Polg, Dnase2a, Qrich1, Sec16a, Fst, Capn15, Dlgap5, Sptbn2, Nrarp, Znrf2, Bmpr2, Samd4b, Dnmt3a, Btaf1, Nbeal2, Slc37a2, Fbxl19, Psme4,
Slc4a7, Masp1, Pkm, Chd9, Rragc, Rab35, Ralgapb, Exoc6b, Map3k4, AI987944, Tm4sf1, Rapgef6, Ranbp3, Cers6, Zfp710, Ahdc1, Gnai2, Suz12, Nfx1, Pank3, Pals2, Emc2, Ddx6, Notch1, Arhgef1,
Fkbp10, Mttp, Kctd11, Pgs1, Bcl9l, Zfp292, Smad7, Usp9x, Copz1, Peg3, Prkar2a, Dip2c, Srsf6, Zmynd8, Cyp7a1, Palld, Sec63, Ddr2, Svil, Exoc2, Adh5, Stt3b, Myh3, Marchf5, Eps15,
Fndc3b, Bahcc1, Pxmp4, Snx10, Atp1b1, Zdhhc8, F9, Plekha3, Macroh2a1, Cnih1, Vps4b, Togaram1, Txndc11, Sirt7, Alg6, Apob, Med15, Dhrs11, Snap47, Mybl1, Wbp1l, Itgb6, Tspan17, Ncapg2, Eif4a2,
Csrnp1, Ube2j1, Cstf2, Map4, Srgap2, Serpind1, Zfp26, Atad2b, Ces2e, Adcy9, Eif4g2, Brpf1, Myo10, Zfp746, Tapt1, Sil1, Igf1r, Mecp2, Tnks, Itch, Usp33, Naa25, Limd2, Zfp106, Vps37a,
Gnl2, Angptl2, Usp25, Tsn, Tram2, Cebpa, Prpf38b, Tubb4b, Ago2, Gprin3, Dync1h1, Zfp280c, Adamts5, Hook3, Pten, Smg1, Fbxo38, Eif3f, Cp, Map3k20, Trappc10, Ckap4, Zbtb20, Mug1, Kalrn,
Med1, Crebrf, Trip11, Stap1, Bgn, Api5, Ccng1, Maf1, Cog7, Lrp4, Stard13, Efr3a, Cd36, Mapk1, Hspa5, Syne2, Apobec2, Retreg3, Washc4, Hgfac, Gdi2, Fam120a, Tshz1, Gspt1, Avl9,
Tfrc, Pex19, Bod1l, Nectin1, Csnk2a1, Rab6a, Dnajc13, Ap1g1, Rbm33, Abcc5, Arid1b, Gripap1, Mthfr, Upf3a, Rbpms2, Dipk2a, Senp7, Ubc, Lcor, Rbl2, Cfl1, Prkra, Cic, Otulin, Ar,
Cmah, Rock2, Dicer1, Srebf1, Cnih4, Appl2, Cant1, Dync1i2, Cdc14a, Arhgap24, Nuak1, Egr3, Adarb1, Zfp606, Cast, Jak1, Zfp365, Pygo2, Wls, Gnb2, Pigc, Kmt2d, Zbtb18, Mbd5, Hbp1,
Tmod3, Ccnt2, Haus6, Trps1, Atp7a, Hipk2, Dcaf10, Insig2, Brms1l, Atp11c, Ccna2, Ppara, Tgfb3, Cc2d1b, Adck5, Hycc1, Sema7a, Gabarapl1, Pitpnb, Aco2, 4833420G17Rik, Dennd10, Resf1, Rab30, Luzp1,
Tgoln1, Atp6v1b2, Dnajb4, Celf2, N4bp1, Tceal8, Coq6, Hoxc5, Spag9, Bhlhe40, Ppp6c, Inf2, Pcyox1, Ppan, Cyp2d22, Acot8, Zfx, Akap6, Fos, Jmy, Il1rap, Hc, Ino80d, Zcchc2, Llgl2,
Tet2, Nucks1, Git2, Htra1, Uba1, Myadm, Ehmt2, Zeb1, Axin1, Tlr13, Arfgef1, Ubxn4, Dars2, Pogz, Dennd1b, Nr1d2, Fbn1, Dtna, Pde4d, Nek7, Vwa8, Zcchc24, Pptc7, Neb, Phf21a,
Eeig1, Zfp516, Cmtm3, Tnpo2, Pum2, Tsc22d3, Cyria, Rc3h2, Ypel3, Pdgfa, Tenm3, Ube3c, Rxra, Cdk12, Slc25a32, Itga5, Pcbp1, Chrnd, Smarcd1, Jkamp, Stradb, Pigq, Zfp451, Tln1, Rbm47,
Mfhas1, Msrb3, Mast4, Prodh, Cep135, Fermt2, Chd7, Epdr1, Slbp, Ptpn11, Tut4, Mpdz, Fkbp2, Aplp2, Eci2, Hrc, Slc35a2, Ppp1cb, Rrn3, Setd5, Max, Mtmr3, Mthfd2, Slc25a12, Ripor1,
Lrrc41, Yme1l1, Ywhaq, Coq8a, Pstk, Hipk1, Adra1a, Lyl1, Akt2, Zbtb7a, Dennd4c, Dnajc11, Lin54, Fmr1, Ubac2, Nme1, Pnpla8, Ddx60, Usp1, Sypl1, Mllt6, Gnl3, Gale, Zfp568, Exoc1,
Tpm3, Rbbp4, Ces1c, Cacfd1, Ttc39c, Pou2f1, Gabarap, Ulk3, Cdc42, Prlr, Hmg20a, Golt1b, Myod1, Mdn1, Inhba, Kcnj2, Pum1, Pald1, Fads2, Arrb2, Npat, Etfdh, Rtkn, Flnc, Apbb2,
Slc30a7, Rap1b, Ube4b, Cxxc1, Tardbp, Adcy7, Il15, Bbs10, Eepd1, Rictor, Slc44a1, Crebl2, Aff1, Abl2, Nrbp1, Ptpra, Cenpb, Herc1, Fam193a, Zfp865, Cnot6l, Usp31, Cacna2d1, Eif3b, Skap2,
Gpr108, Cxcl12, Dock11, Hsd17b12, Cit, Sltm, Cdc27, Elp2, Trap1, Pgap1, Yy1, Sgms1, Cpb2, Dhx9, Bltp3b, Abi2, Alox5, Thra, Usp20, Rgma, Ccnj, Pja2, Socs5, Ube3a, Brwd3,
Mapre1, Pgp, Creb1, Basp1, Zranb1, Phyh, Zfp532, Incenp, Hnrnpl, Srp68, Uqcrc1, Yod1, Zfp385a, Magi3, Jph1, Rock1, Sbno1, Chfr, Fech, Tnpo3, Maz, Nacc2, Kctd9, Tatdn1, Sun2,
Atxn3, Rnf38, Akap11, Cemip2, Chd4, Tex2, Zmiz1, Zdhhc6, Hectd1, Tmod1, Ggcx, Tgfbr1, Casd1, Ash1l, Oas2, Lgals8, Nr2c1, Adh4, Cdh15, Atp2a1, Cip2a, Lrrcc1, Rassf8, Stag2, Plekhf2,
Gbf1, Purb, Ppfibp1, Ccdc47, Ubn2, Rassf2, Zfta, Smarca4, Gcdh, Kdm2a, Zhx1, Ppp2r5a, Dio1, Mark2, Gadd45gip1, Pank1, Rgmb, Dhx36, Nol6, Bltp1, Atp2c1, Mark3, Cd44, Ppp3cb, Polr2a,
Ark2c, Cops4, Ythdf3, Becn1, Ca12, Ino80, Mmp12, Lonp2, Lrba, Filip1l, Rhot1, Lamp1, Klhl31, Ubac1, Bhlhe41, Kctd5, Crkl, Soat1, Exo1, Mrps31, Abcb7, Psmb6, Urgcp, Uba3, Ep400,
Sel1l, Bicd2, Agfg2, Fer, Ankrd12, Hdlbp, Cyp3a13, Faah, Rprd2, Sigmar1, Slmap, Zfp280b, Prkaca, Dkc1, Calm2, Fkbp1a, Prmt9, Fip1l1, Shmt1, Cptp, Iqsec2, Comt, Cpeb2, Adamts6, Wfs1,
Fam91a1, Otud4, Atp2b1, Abca1, Dab2ip, Syvn1, Bmp1, Slf1, Socs7, Rad54l2, Pdhb, Acsm5, Camk1d, Cflar, Stau1, Cops2, Gfpt1, Rcor1, Ing3, Mob3b, Mfsd12, Maip1, Tipin, Mtss2

microRNA: mmu-miR-152-3p
